atypical chronic myeloid leukemia, BCR-ABL1 negative
Drosophila melanogaster, Alliance of Genome Resources disease annotations

A myelodysplastic myeloproliferative neoplasm characterized by the principal involvement of the neutrophil series with leukocytosis and multilineage dysplasia. The neoplastic cells do not have a Philadelphia chromosome or the BCR/ABL fusion gene.

Identifier: DOID:0060597
Synonyms: aCML; atypical chronic myeloid leukaemia; atypical chronic myeloid leukaemia BCR-ABL1 negative; atypical chronic myeloid leukemia; atypical CML; Ph1-negative myelogenous leukemia
Parent terms: is a myelodysplastic/myeloproliferative neoplasm; is a myeloid leukemia
Evidence codes: IEA electronic annotation

Associated genes (2):
- btl (breathless): implicated via orthology, IEA based on FGFR1 (Hsa)
- htl (heartless): implicated via orthology, IEA based on FGFR1 (Hsa)
